GTP-gamma-S
Homo sapiens, DSigDB

Evidence: text mining of abstracts

Genes named with it (4):
- ADCY8 (adenylate cyclase 8): PMID 19806344, 21163260, 23292797, 19895724, 20562104, 19828880
- MTG1 (mitochondrial ribosome associated GTPase 1): PMID 20536175, 20729836, 20662737, 19849998, 20430886, 23417602
- MAPK3 (mitogen-activated protein kinase 3): PMID 19896471, 19835892, 19835892, 19828880, 19828880
- HTR4 (5-hydroxytryptamine receptor 4): PMID 22314317, 19766402, 20002104, 23292797, 19895724, 19913081
